PMC4611218 F2
Homo sapiens, Enrichr library PFOCR Pathways 2023

Study: PMC4611218
Set type: genes read from a pathway figure of a published paper
Resource: https://pfocr.wikipathways.org/

Genes (52):
- IFNG (interferon gamma)
- MET (MET proto-oncogene, receptor tyrosine kinase)
- PSMA1 (proteasome 20S subunit alpha 1)
- PSMA2 (proteasome 20S subunit alpha 2)
- PSMA3 (proteasome 20S subunit alpha 3)
- PSMA4 (proteasome 20S subunit alpha 4)
- PSMA6 (proteasome 20S subunit alpha 6)
- PSMA7 (proteasome 20S subunit alpha 7)
- PSMB1 (proteasome 20S subunit beta 1)
- PSMB10 (proteasome 20S subunit beta 10)
- PSMB2 (proteasome 20S subunit beta 2)
- PSMB3 (proteasome 20S subunit beta 3)
- PSMB4 (proteasome 20S subunit beta 4)
- PSMB5 (proteasome 20S subunit beta 5)
- PSMB6 (proteasome 20S subunit beta 6)
- PSMB7 (proteasome 20S subunit beta 7)
- PSMB8 (proteasome 20S subunit beta 8)
- PSMB9 (proteasome 20S subunit beta 9)
- PSMC1 (proteasome 26S subunit, ATPase 1)
- PSMC2 (proteasome 26S subunit, ATPase 2)
- PSMC3 (proteasome 26S subunit, ATPase 3)
- PSMC4 (proteasome 26S subunit, ATPase 4)
- PSMC5 (proteasome 26S subunit, ATPase 5)
- PSMC6 (proteasome 26S subunit, ATPase 6)
- PSMD1 (proteasome 26S subunit, non-ATPase 1)
- PSMD10 (proteasome 26S subunit, non-ATPase 10)
- PSMD12 (proteasome 26S subunit, non-ATPase 12)
- PSMD13 (proteasome 26S subunit, non-ATPase 13)
- PSMD2 (proteasome 26S subunit ubiquitin receptor, non-ATPase 2)
- PSMD3 (proteasome 26S subunit, non-ATPase 3)
- PSMD4 (proteasome 26S subunit ubiquitin receptor, non-ATPase 4)
- PSMD5 (proteasome 26S subunit, non-ATPase 5)
- PSMD6 (proteasome 26S subunit, non-ATPase 6)
- PSMD7 (proteasome 26S subunit, non-ATPase 7)
- PSMD8 (proteasome 26S subunit, non-ATPase 8)
- PSMD9 (proteasome 26S subunit, non-ATPase 9)
- PSME1 (proteasome activator subunit 1)
- PSME2 (proteasome activator subunit 2)
- PSME3 (proteasome activator subunit 3)
- RPN1 (ribophorin I)
- RPN2 (ribophorin II)
- SET (SET nuclear proto-oncogene)
- UBE2A (ubiquitin conjugating enzyme E2 A)
- UBE2B (ubiquitin conjugating enzyme E2 B)
- UBE2D2 (ubiquitin conjugating enzyme E2 D2)
- UBE2D2A
- UBE2E1 (ubiquitin conjugating enzyme E2 E1)
- UBE2E3 (ubiquitin conjugating enzyme E2 E3)
- UBE2G2 (ubiquitin conjugating enzyme E2 G2)
- UBE2H (ubiquitin conjugating enzyme E2 H)
- UBE2N (ubiquitin conjugating enzyme E2 N)
- UBE2R2 (ubiquitin conjugating enzyme E2 R2)
